lipopolysaccharide catabolic process
Xenopus tropicalis, Gene Ontology annotations

The chemical reactions and pathways resulting in the breakdown of lipopolysaccharides, any of a group of related, structurally complex components of the outer membrane of Gram-negative bacteria.

Identifier: GO:0009104
Synonyms: lipopolysaccharide breakdown; lipopolysaccharide catabolism; lipopolysaccharide degradation; LPS catabolic process
Parent terms: is a lipopolysaccharide metabolic process; is a macromolecule catabolic process; is a lipid catabolic process; is a carbohydrate derivative catabolic process
Aspect: biological process
Evidence codes: IBA biological aspect of ancestor

Genes annotated directly (1):
- aoah (acyloxyacyl hydrolase): involved in, IBA
